Compounds and their targets, Probes & Drugs
Organism: Homo sapiens

Padimate A: RORC (biochemical pActivity 5.25)
ML198 Analog: RORC (biochemical pActivity 5.25)
PD095923: RORC (biochemical pActivity 5.25)
WAY-601280: RORC (biochemical pActivity 5.25)
WAY-117083: RORC (biochemical pActivity 5.25)
PD225991: RORC (biochemical pActivity 5.25)
PD227988: RORC (biochemical pActivity 5.25)
PD228203: RORC (biochemical pActivity 5.25)
PD232251: RORC (biochemical pActivity 5.25)
PD228445: RORC (biochemical pActivity 5.25); MAPT (biochemical pActivity 4.82); AMPC (biochemical pActivity 5.5)
PD229225: RORC (biochemical pActivity 5.28)
PD226709: RORC (biochemical pActivity 5.28); ALDH1A1 (biochemical pActivity 4.7); MAPT (biochemical pActivity 6.0)
WAY-297598: RORC (biochemical pActivity 5.28); NS1 (biochemical pActivity 5.0)
PD017283: RORC (biochemical pActivity 5.28); SKA (biochemical pActivity 5.58)
WAY-356776: RORC (biochemical pActivity 5.3); AMPC (biochemical pActivity 5.6)
PD233421: RORC (biochemical pActivity 5.3); HCRTR1 (cellular pActivity 6.02)
BAY 41-2272: RORC (biochemical pActivity 5.32); GUCY1A1 (activator); GUCY1B1 (activator)
BROMEBRIC ACID: RORC (biochemical pActivity 5.35)
PD217119: RORC (biochemical pActivity 5.35)
PD226536: RORC (biochemical pActivity 5.35)
WAY-310478: RORC (biochemical pActivity 5.35); AMPC (biochemical pActivity 4.5); FTL (biochemical pActivity 4.45)
PD233356: RORC (biochemical pActivity 5.35); FBA (biochemical pActivity 4.9)
ML143 Analog: RORC (biochemical pActivity 5.35); NS1 (biochemical pActivity 4.9)
WAY-298505: RORC (biochemical pActivity 5.35); USP2 (biochemical pActivity 5.3); FBA (biochemical pActivity 4.75)
PD231738: RORC (biochemical pActivity 5.38)
ML209 Analog: RORC (biochemical pActivity 5.38; cellular pActivity 5.6)
WAY-602209: RORC (biochemical pActivity 5.4); AMPC (biochemical pActivity 5.0); ALDH1A1 (biochemical pActivity 4.4)
PD217202: RORC (biochemical pActivity 5.4); CNR2 (cellular pActivity 7.68)
WAY-311784: RORC (biochemical pActivity 5.4); HPGD (biochemical pActivity 4.85)
PD230282: RORC (biochemical pActivity 5.4); NPC1 (biochemical pActivity 5.6); RAB9A (biochemical pActivity 5.55)
PD232764: RORC (biochemical pActivity 5.4); SMN1 (biochemical pActivity 4.75)
PD233350: RORC (biochemical pActivity 5.42)
PD233614: RORC (biochemical pActivity 5.43); FBA (biochemical pActivity 6.1)
PD227930: RORC (biochemical pActivity 5.45)
WAY-622192: RORC (biochemical pActivity 5.45); AMPC (biochemical pActivity 4.7); MAPT (biochemical pActivity 5.95)
PD230764: RORC (biochemical pActivity 5.45); KMT2A (biochemical pActivity 4.5); MEN1 (biochemical pActivity 4.5)
PD217313: RORC (biochemical pActivity 5.45); SMN1 (biochemical pActivity 5.35); FTL (biochemical pActivity 4.25)
PD228167: RORC (biochemical pActivity 5.48); FBA (biochemical pActivity 5.3)
WAY-270724: RORC (biochemical pActivity 5.5)
WAY-349426: RORC (biochemical pActivity 5.5)
